CURCUMIN
Homo sapiens, Harmonizome dataset DGIdb Drug Targets 2026

A beta-diketone that is methane in which two of the hydrogens are substituted by feruloyl groups. A natural dyestuff found in the root of Curcuma longa. (Chemical Entities of Biological Interest Ontology, CHEBI_3962)

Link: https://dgidb.org/results?searchType=drug&searchTerms=CURCUMIN
Set type: drug
Association: protein-drug associations by data aggregation and curation
Measurement: association by data aggregation

Genes (68):
DFFB, HSD17B3, THBD, EP300, DNMT3B, TRPV4, WT1, IAPP, UGT1A7, GSTM1, CCN2, ANPEP, CAMK2A, SMAD2, DDIT3, GSTP1, CA6, SLC2A4, BDNF, PTGES, TUBA3D, APP, DNMT1, CA12, ALPI,
MMP13, ALPG, ABCB1, CFTR, USP2, ERBB3, ERBB4, CA2, CA1, MMP9, NOS2, XDH, PTGS1, TUBB4A, TUBA1C, TUBA3E, TUBA1B, TUBB6, TUBB8, TUBA3C, TUBB2B, TUBB3, TUBA4A, TUBA1A, TUBB4B,
TUBB2A, TUBB1, TUBB, TOP1, PTGS2, PTGER2, GLS, ERBB2, SMAD3, EGFR, USP1, VDR, HPGD, KDM4E, NFE2L2, MAPT, GMNN, CYP3A4
